Organism: Homo sapiens
Source: DisGeNET, curated associations
Class: Neoplastic Process

Associated genes (142):
- TP53 (tumor protein p53): score 0.60; CTD; 2 papers
- CDKN2A (cyclin dependent kinase inhibitor 2A): score 0.59; CTD; 3 papers
- MYC (MYC proto-oncogene, bHLH transcription factor): score 0.59; CTD; 2 papers
- TERT (telomerase reverse transcriptase): score 0.56; CTD; 1 papers
- GNMT (glycine N-methyltransferase): score 0.56; CTD; 1 papers
- PPARA (peroxisome proliferator activated receptor alpha): score 0.55; CTD; 2 papers
- TGFA (transforming growth factor alpha): score 0.55; CTD; 1 papers
- IGF2 (insulin like growth factor 2): score 0.54; CTD; 1 papers
- FHIT (fragile histidine triad diadenosine triphosphatase): score 0.53; CTD; 1 papers
- KRAS (KRas proto-oncogene, GTPase): score 0.52; CTD; 2 papers
- NR1H4 (nuclear receptor subfamily 1 group H member 4): score 0.52; CTD; 5 papers
- APC (APC regulator of Wnt signaling pathway): score 0.51; CTD; 1 papers
- ASNS (asparagine synthetase (glutamine-hydrolyzing)): score 0.51; CTD; 1 papers
- CTNNB1 (catenin beta 1): score 0.40; CTD; 2 papers
- STAT3 (signal transducer and activator of transcription 3): score 0.40; CTD; 1 papers
- TNF (tumor necrosis factor): score 0.40; CTD; 1 papers
- TNFSF10 (TNF superfamily member 10): score 0.40; CTD; 1 papers
- CCND1 (cyclin D1): score 0.39; CTD; 1 papers
- NFE2L2 (NFE2 like bZIP transcription factor 2): score 0.38; CTD; 1 papers
- MALAT1 (metastasis associated lung adenocarcinoma transcript 1): score 0.37; CTD; 1 papers
- PPARG (peroxisome proliferator activated receptor gamma): score 0.36; CTD; 1 papers
- IL2 (interleukin 2): score 0.35; CTD; 1 papers
- AHR (aryl hydrocarbon receptor): score 0.34; CTD; 2 papers
- IFNA1 (interferon alpha 1): score 0.34; CTD; 1 papers
- JUN (Jun proto-oncogene, AP-1 transcription factor subunit): score 0.34; CTD; 2 papers
- ANXA2 (annexin A2): score 0.33; CTD; 1 papers
- CYP2E1 (cytochrome P450 family 2 subfamily E member 1): score 0.33; CTD; 1 papers
- HGF (hepatocyte growth factor): score 0.33; CTD; 1 papers
- NR1I3 (nuclear receptor subfamily 1 group I member 3): score 0.33; CTD; 5 papers
- HULC (hepatocellular carcinoma up-regulated long non-coding RNA): score 0.33; CTD; 1 papers
- ANXA7 (annexin A7): score 0.32; CTD; 1 papers
- ATP7B (ATPase copper transporting beta): score 0.32; CTD; 1 papers
- BRAF (B-Raf proto-oncogene, serine/threonine kinase): score 0.32; CTD; 1 papers
- RAF1 (Raf-1 proto-oncogene, serine/threonine kinase): score 0.32; CTD; 1 papers
- SCD (stearoyl-CoA desaturase): score 0.32; CTD; 1 papers
- IFT88 (intraflagellar transport 88): score 0.32; CTD; 1 papers
- NEAT1 (nuclear paraspeckle assembly transcript 1): score 0.32; CTD; 1 papers
- MIR29A (microRNA 29a): score 0.32; CTD; 1 papers
- ATF3 (activating transcription factor 3): score 0.31; CTD; 1 papers
- CDKN1B (cyclin dependent kinase inhibitor 1B): score 0.31; CTD; 1 papers
- MAPK14 (mitogen-activated protein kinase 14): score 0.31; CTD; 1 papers
- ESR1 (estrogen receptor 1): score 0.31; CTD; 1 papers
- FOSB (FosB proto-oncogene, AP-1 transcription factor subunit): score 0.31; CTD; 1 papers
- GSTM1 (glutathione S-transferase mu 1): score 0.31; CTD; 1 papers
- HCFC1 (host cell factor C1): score 0.31; CTD; 1 papers
- HRAS (HRas proto-oncogene, GTPase): score 0.31; CTD; 5 papers
- OAT (ornithine aminotransferase): score 0.31; CTD; 1 papers
- PTPRO (protein tyrosine phosphatase receptor type O): score 0.31; CTD; 2 papers
- SLC2A1 (solute carrier family 2 member 1): score 0.31; CTD; 1 papers
- TCF4 (transcription factor 4): score 0.31; CTD; 1 papers
- TOP1 (DNA topoisomerase I): score 0.31; CTD; 1 papers
- NDRG1 (N-myc downstream regulated 1): score 0.31; CTD; 1 papers
- SNX10 (sorting nexin 10): score 0.31; CTD; 1 papers
- DACT2 (dishevelled binding antagonist of beta catenin 2): score 0.31; CTD; 1 papers
- NAT2 (N-acetyltransferase 2): score 0.30; CTD; 1 papers
- ABL1 (ABL proto-oncogene 1, non-receptor tyrosine kinase): score 0.30; CTD; 1 papers
- ANXA4 (annexin A4): score 0.30; CTD; 1 papers
- APCS (amyloid P component, serum): score 0.30; CTD; 1 papers
- CCNH (cyclin H): score 0.30; CTD; 1 papers
- CHN2 (chimerin 2): score 0.30; CTD; 1 papers
- CIDEA (cell death inducing DFFA like effector a): score 0.30; CTD; 2 papers
- CCR4 (C-C motif chemokine receptor 4): score 0.30; CTD; 1 papers
- CPT1B (carnitine palmitoyltransferase 1B): score 0.30; CTD; 1 papers
- CRABP1 (cellular retinoic acid binding protein 1): score 0.30; CTD; 1 papers
- CSF2 (colony stimulating factor 2): score 0.30; CTD; 1 papers
- CSF3 (colony stimulating factor 3): score 0.30; CTD; 1 papers
- EFNB2 (ephrin B2): score 0.30; CTD; 1 papers
- GJB1 (gap junction protein beta 1): score 0.30; CTD; 1 papers
- GPX2 (glutathione peroxidase 2): score 0.30; CTD; 1 papers
- GPX3 (glutathione peroxidase 3): score 0.30; CTD; 1 papers
- GRIK2 (glutamate ionotropic receptor kainate type subunit 2): score 0.30; CTD; 1 papers
- HMOX1 (heme oxygenase 1): score 0.30; CTD; 1 papers
- IL12A (interleukin 12A): score 0.30; CTD; 1 papers
- IL12B (interleukin 12B): score 0.30; CTD; 1 papers
- ITIH1 (inter-alpha-trypsin inhibitor heavy chain 1): score 0.30; CTD; 1 papers
- KRT8 (keratin 8): score 0.30; CTD; 2 papers
- KRT18 (keratin 18): score 0.30; CTD; 2 papers
- LTF (lactotransferrin): score 0.30; CTD; 1 papers
- MYO5B (myosin VB): score 0.30; CTD; 1 papers
- SLC11A2 (solute carrier family 11 member 2): score 0.30; CTD; 1 papers
- SERPINE1 (serpin family E member 1): score 0.30; CTD; 1 papers
- PLS1 (plastin 1): score 0.30; CTD; 1 papers
- PRKCE (protein kinase C epsilon): score 0.30; CTD; 1 papers
- PSMA4 (proteasome 20S subunit alpha 4): score 0.30; CTD; 1 papers
- SIX3 (SIX homeobox 3): score 0.30; CTD; 1 papers
- SRMS (src-related kinase lacking C-terminal regulatory tyrosine and N-terminal myristylation sites): score 0.30; CTD; 1 papers
- TOP2A (DNA topoisomerase II alpha): score 0.30; CTD; 1 papers
- TRIO (trio Rho guanine nucleotide exchange factor): score 0.30; CTD; 1 papers
- UGDH (UDP-glucose 6-dehydrogenase): score 0.30; CTD; 1 papers
- XPA (XPA, DNA damage recognition and repair factor): score 0.30; CTD; 1 papers
- XPC (XPC complex subunit, DNA damage recognition and repair factor): score 0.30; CTD; 1 papers
- BAP1 (BRCA1 associated deubiquitinase 1): score 0.30; CTD; 1 papers
- HERC3 (HECT and RLD domain containing E3 ubiquitin protein ligase 3): score 0.30; CTD; 1 papers
- LARGE1 (LARGE xylosyl- and glucuronyltransferase 1): score 0.30; CTD; 1 papers
- PTER (phosphotriesterase related): score 0.30; CTD; 1 papers
- NCOR1 (nuclear receptor corepressor 1): score 0.30; CTD; 1 papers
- TNK2 (tyrosine kinase non receptor 2): score 0.30; CTD; 1 papers
- FST (follistatin): score 0.30; CTD; 1 papers
- CGREF1 (cell growth regulator with EF-hand domain 1): score 0.30; CTD; 1 papers
- YIF1A (Yip1 interacting factor homolog A, membrane trafficking protein): score 0.30; CTD; 1 papers
- ESM1 (endothelial cell specific molecule 1): score 0.30; CTD; 1 papers
- TTC39A (tetratricopeptide repeat domain 39A): score 0.30; CTD; 1 papers
- WSCD1 (WSC domain sialate O sulfotransferase 1): score 0.30; CTD; 1 papers
- NUDCD3 (NudC domain containing 3): score 0.30; CTD; 1 papers
- EXOSC2 (exosome component 2): score 0.30; CTD; 1 papers
- DICER1 (dicer 1, ribonuclease III): score 0.30; CTD; 1 papers
- HEBP2 (heme binding protein 2): score 0.30; CTD; 1 papers
- PHGDH (phosphoglycerate dehydrogenase): score 0.30; CTD; 1 papers
- TOX3 (TOX high mobility group box family member 3): score 0.30; CTD; 1 papers
- SLC40A1 (solute carrier family 40 member 1): score 0.30; CTD; 1 papers
- ZDHHC2 (zDHHC palmitoyltransferase 2): score 0.30; CTD; 2 papers
- NOP16 (NOP16 nucleolar protein): score 0.30; CTD; 1 papers
- ASH1L (ASH1 like histone lysine methyltransferase): score 0.30; CTD; 1 papers
- DPP10 (dipeptidyl peptidase like 10): score 0.30; CTD; 1 papers
- TRMT11 (tRNA methyltransferase 11): score 0.30; CTD; 1 papers
- CLSTN2 (calsyntenin 2): score 0.30; CTD; 1 papers
- DDX54 (DEAD-box helicase 54): score 0.30; CTD; 1 papers
- CCDC134 (coiled-coil domain containing 134): score 0.30; CTD; 1 papers
- PDRG1 (p53 and DNA damage regulated 1): score 0.30; CTD; 1 papers
- RTP3 (receptor transporter protein 3): score 0.30; CTD; 1 papers
- HSDL2 (hydroxysteroid dehydrogenase like 2): score 0.30; CTD; 1 papers
- MACIR (macrophage immunometabolism regulator): score 0.30; CTD; 1 papers
- EGLN3 (egl-9 family hypoxia inducible factor 3): score 0.30; CTD; 1 papers
- WDR17 (WD repeat domain 17): score 0.30; CTD; 1 papers
- DCD (dermcidin): score 0.30; CTD; 1 papers
- TMEM132D (transmembrane protein 132D): score 0.30; CTD; 1 papers
- ABTB3 (ankyrin repeat and BTB domain containing 3): score 0.30; CTD; 1 papers
- SNHG11 (small nucleolar RNA host gene 11): score 0.30; CTD; 1 papers
- MACROD2 (mono-ADP ribosylhydrolase 2): score 0.30; CTD; 1 papers
- SLC38A9 (solute carrier family 38 member 9): score 0.30; CTD; 1 papers
- LINGO2 (leucine rich repeat and Ig domain containing 2): score 0.30; CTD; 1 papers
- TTLL9 (tubulin tyrosine ligase like 9): score 0.30; CTD; 1 papers
- PRICKLE2 (prickle planar cell polarity protein 2): score 0.30; CTD; 1 papers
- ADAMTS17 (ADAM metallopeptidase with thrombospondin type 1 motif 17): score 0.30; CTD; 1 papers
- HIGD2A (HIG1 hypoxia inducible domain family member 2A): score 0.30; CTD; 1 papers
- FLCN (folliculin): score 0.30; CTD; 1 papers
- STAC3 (SH3 and cysteine rich domain 3): score 0.30; CTD; 1 papers
- NUDT7 (nudix hydrolase 7): score 0.30; CTD; 1 papers
- GADL1 (GAD like acidic amino acid decarboxylase 1): score 0.30; CTD; 1 papers
- ZSCAN22 (zinc finger and SCAN domain containing 22): score 0.30; CTD; 1 papers
- SPATA21 (spermatogenesis associated 21): score 0.30; CTD; 1 papers
- ACOT1 (acyl-CoA thioesterase 1): score 0.30; CTD; 1 papers

Disease: Malignant neoplasm of liver
UMLS: C0345904
